# RP11-44F21.5

Organism: Homo sapiens
Source: miEAA, NPInter precursor

microRNAs (2):
- hsa-mir-122
- hsa-mir-98
